# HOXA2 (homeobox A2)

Organism: Homo sapiens
Source: ChEA3 tissue library, all tissues
Content: genes co-expressed with the factor in samples of this tissue

Co-expressed genes (300):
SLC25A14P1 HTR3C AC007395.4 FCF1P6 SLED1 TAF9P3 POTEB RP5-1132H15.3 RPRM FST DDX11L8 CLEC4F SIGLECL1 RPS24P16 CTD-2561J22.1 RP11-154P18.2 TRIM60P14 SNX25P1 DYNC2I2 HOXB2 NPIPB11 CDH8 RP11-212D19.5 CDH10 CRISP1
RP11-303G3.6 AC007562.1 CRABP1 CTBP2P6 CNTNAP3P2 RPS15AP5 UNC5C KLK14 MTND6P25 TRIP4 NUP54 PSMC4 CGB2 PSMD4P1 RP11-131K17.1 ZNF544 CECR7 AC013429.4 RP11-366M4.11 RP11-397J20.1 XXBAC-BCX360G3.2 XXBAC-BPG554J19.2 BFSP2 CRABP2 TLX1
CTD-2207O23.10 COX4I1P2 RP11-149F8.3 RP11-393I2.2 XXBAC-BPG541D20.6 HOXB1 EPHB1 LYSMD2 MACROH2A2 PNMA1 LBX1 RP11-259G18.3 FBXO45 ZNF586 AC125634.1 LAPTM4B EXTL1 CTC-448F2.6 PSMC3 PCDH18 MC5R FDX1P1 SNX19P2 GLRA1 BEND3P1
PHF10 RP11-216N14.5 AC138517.4 WDR77 HOXB3 RP11-708L7.9 TATDN2P1 RASL11B FAM86HP HMX2 POLR3B CACNA2D3 HOXA3 RP4-657E11.10 HYAL2 PPP4C CH507-236L23.2 CH507-338C24.2 STK32B RP11-452K20.1 TPST1 HMGB1P28 EIF4A3 FAM156B GALP
ZNF184 PPP2R5D EFL1P1 ZFP28 PRKCQ EIF5A TMPRSS11CP IDSP1 IGFBP2 SETP20 NXPE2 APH1B TSLIG2 ZNF574 RP11-700F16.2 AC009120.3 RP11-366M4.15 HDAC10 CGGBP1 MSRB3 SLC41A3 HOXB5 RNASEH1P1 PEF1 CRIPTOP7
E2F5 TTLL11 MDGA2 VCP RGPD6 YY1P1 GIPC2 MAP3K7 MBD1 AL008723.1 TUBG1 USP48 SNX19P3 TAS2R10 GLT8D1 LATS1 CLDN9 EARS2 RBM14 SIGMAR1 ZNF418 UBA1 RP11-551L14.7 ISOC1 TRPM5
TBC1D14 RPL21P2 TNFAIP1 GCLC RWDD2A MEIS2 WRAP53 HAUS1P1 BP-2171C21.4 ZNF365 RGPD2 AVIL TENM2 HACL2 SENP1 FBXL14 RPL18A SYPL1 CDK16 HOXA6 GALK2 FAM120B EWSR1 RHBDD3 CCNT2
MARCKSL1 PRDX3P2 CDC42P4 ACBD6 ATXN7L2 NDUFV1 SNRPEP5 DDX11L16 IL17B IQCF1 APPL1 ZNF692 KRT8P7 RPL3 IGFALS BTBD10 IFT70B SLC35E1P1 WDR45B DRD5P2 ERI3 TSPAN3 G6PC3 MDK PSMB1
RP11-1259L22.2 RP11-631M6.3 TBL3 GTF3C2 TCF12 INTS9 WNT3A LMF1 PSPC1 NUDT10 PKN3 RP11-4K3__A.3 FREM1 HOXA4 AC009133.22 SELENOV RCVRN MCAT RTEL1P1 PDS5A MAGED2 AMZ2P2 MEIS1 C5orf58 CDK6
PRMT6 HMGA1P2 AASDH EIF3L RAB4B-EGLN2 MPV17L2 RP11-409C19.2 TUBB2A ITFG2 HOXD4 RER1 CCDC124 POC1B ZNF580 CCDC47 RPS2 AP1AR MUC12 RANBP6 CLEC2L PPP2R1A PDIA3 PSMD10 TAS2R15P CDK5RAP2
DERL1 URB2 SRSF2 FAM120AOS RP11-381E24.1 CIAPIN1 KEAP1 DNTTIP1 BOC NPIPB5 SNRPB GRM3 SERPINB4 SPIN3 HGSNAT FLAD1 ZNF699 RP11-641A6.5 MRPL45 AC010970.2 C4orf17 CCT7 USP21 PCDHA3 PHB1
REPS1 KLHDC2 RPSAP51 DDX56 MAGED1 RP11-373E16.1 KBTBD7 CCNG2 NUBP2 GMPR2 BMX H2AC25 RUVBL1 CYREN CTU2 CENPV HOXA9 PITRM1 DBN1 ARMC2 APEX1 GAPDHP21 DENND1A HYAL3 MEST
